Relations of Homo sapiens GALNT14 in curated interaction databases, through Pathway Commons

GALNT14 interacts with ASIC4 (BioGRID) [PMID 33961781]; BRICD5 (BioGRID) [PMID 33961781]; CNTNAP3 (BioGRID) [PMID 33961781]; GPIHBP1 (BioGRID) [PMID 33961781]; LYZL1 (BioGRID) [PMID 33961781]; MUC13 (BioGRID) [PMID 12507512]; MUC2 (BioGRID/HPRD) [PMID 12507512]; MUC5AC (BioGRID) [PMID 12507512]; MUC7 (BioGRID/HPRD) [PMID 12507512]; NUBP2 (HPRD) [PMID 12507512]; P2RX4 (BioGRID) [PMID 33961781]; PLEC (IntAct/BioGRID) [PMID 30021884]; PRG2 (BioGRID) [PMID 33961781]; RIGI (BioGRID) [PMID 32513696]; RNF4 (BioGRID) [PMID 29180619]; SLC9A6 (BioGRID) [PMID 33961781]; SLURP1 (BioGRID) [PMID 33961781]; ST8SIA5 (BioGRID) [PMID 33961781]; SYNE3 (BioGRID) [PMID 34079125]; TMEM106A (BioGRID) [PMID 33961781]; UPK2 (BioGRID) [PMID 33961781]; XRCC1 (BioGRID) [PMID 12507512].